Relations of Homo sapiens CBX6 in curated interaction databases, through Pathway Commons

CBX6 interacts with AHDC1 (IntAct/BioGRID) [PMID 21282530]; ALYREF (IntAct) [PMID 21282530]; ANKHD1 (BioGRID) [PMID 33961781]; ANKRD17 (BioGRID) [PMID 33961781]; APOBEC3F (BioGRID) [PMID 33961781]; APP (IntAct/BioGRID) [PMID 28514442, 33961781]; BCOR (BioGRID) [PMID 24981860, 33961781]; BCORL1 (BioGRID) [PMID 24981860, 33961781]; BMI1 (IntAct/BioGRID) [PMID 20601937, 21282530, 22325352, 24981860, 27705803, 33961781 and 1 more]; BPTF (IntAct/BioGRID) [PMID 21282530]; BRD4 (BioGRID) [PMID 30554943]; BRIX1 (BioGRID) [PMID 33961781]; BRWD1 (IntAct) [PMID 21282530]; C10orf120 (BioGRID) [PMID 33961781]; C18orf21 (BioGRID) [PMID 33961781]; C7orf50 (BioGRID) [PMID 33961781]; C8orf33 (BioGRID) [PMID 33961781]; CASQ2 (BioGRID) [PMID 26186194, 33961781]; CBX2 (BioGRID) [PMID 24981860]; CBX3 (IntAct/BioGRID) [PMID 24981860]; CBX4 (BioGRID) [PMID 22325352, 33961781]; CBX8 (IntAct/BioGRID) [PMID 24981860, 33961781]; CCDC158 (BioGRID) [PMID 21282530]; CCDC86 (BioGRID) [PMID 33961781]; CCNF (BioGRID) [PMID 33729478].
CBX6 interacts with CDH23 (BioGRID) [PMID 33961781]; CEP135 (IntAct/BioGRID) [PMID 21282530]; CEP350 (IntAct/BioGRID) [PMID 21282530]; CGRRF1 (BioGRID) [PMID 26186194]; CHAF1A (IntAct) [PMID 21282530]; CHAF1B (BioGRID) [PMID 21282530]; CHERP (BioGRID) [PMID 33961781]; CHTOP (BioGRID) [PMID 33961781]; CPM (BioGRID) [PMID 33961781]; CTBP2 (BioGRID) [PMID 33961781]; CTCF (BioGRID) [PMID 33961781]; CYB5D2 (IntAct) [PMID 28514442]; DACT1 (IntAct/BioGRID) [PMID 21282530]; DAP3 (BioGRID) [PMID 33961781]; DAXX (BioGRID) [PMID 33961781]; DCAF12L2 (IntAct) [PMID 21282530]; DCAF7 (IntAct/BioGRID) [PMID 27705803, 28514442, 33961781]; DDX21 (BioGRID) [PMID 33961781]; DDX24 (BioGRID) [PMID 33961781]; DDX27 (BioGRID) [PMID 33961781]; DDX28 (BioGRID) [PMID 33961781]; DDX31 (BioGRID) [PMID 33961781]; DDX51 (BioGRID) [PMID 33961781]; DDX54 (BioGRID) [PMID 33961781]; DHX30 (BioGRID) [PMID 33961781].
CBX6 interacts with DHX37 (BioGRID) [PMID 33961781]; DHX57 (BioGRID) [PMID 33961781]; DIRAS3 (BioGRID) [PMID 33961781]; DNAJB8 (BioGRID) [PMID 33961781]; DNMT1 (IntAct/BioGRID) [PMID 21282530]; DYRK1A (BioGRID) [PMID 33961781]; ELAVL1 (BioGRID) [PMID 19322201]; ELAVL2 (BioGRID) [PMID 33961781]; ELP4 (IntAct/BioGRID) [PMID 21282530]; ERCC6 (BioGRID) [PMID 21282530]; ERCC6L2 (IntAct) [PMID 21282530]; ESF1 (IntAct) [PMID 21282530]; FAM120A (BioGRID) [PMID 33961781]; FARS2 (BioGRID) [PMID 33961781]; FASTKD2 (BioGRID) [PMID 33961781]; FAT3 (BioGRID) [PMID 33961781]; FBRS (BioGRID) [PMID 33961781]; FECH (BioGRID) [PMID 33961781]; FOXK2 (BioGRID) [PMID 21282530]; FTL (BioGRID) [PMID 33961781]; FTSJ3 (BioGRID) [PMID 33961781]; FXR2 (BioGRID) [PMID 33961781]; GAR1 (BioGRID) [PMID 33961781]; GLRA3 (BioGRID) [PMID 33961781]; GNL3 (IntAct/BioGRID) [PMID 21282530, 33961781].
CBX6 interacts with GPR173 (IntAct/BioGRID) [PMID 26186194, 28514442, 33961781]; GTF3C1 (BioGRID) [PMID 33961781]; GZF1 (BioGRID) [PMID 33961781]; H1-1 (BioGRID) [PMID 21282530]; H1-10 (IntAct) [PMID 21282530]; H1-2 (IntAct/BioGRID) [PMID 21282530, 24981860]; H1-4 (IntAct) [PMID 21282530]; H1-5 (BioGRID) [PMID 21282530, 33961781]; H2AC21 (BioGRID) [PMID 33961781]; H2AC4 (IntAct/BioGRID) [PMID 21282530]; H2AC8 (IntAct/BioGRID) [PMID 21282530]; H2BC21 (BioGRID) [PMID 21282530]; H2BC3 (IntAct) [PMID 21282530]; H3-3A (IntAct/DIP/BioGRID) [PMID 18927235]; H3-3B (IntAct/DIP/BioGRID) [PMID 18927235]; H3-4 (IntAct/BioGRID) [PMID 21047797, 21282530]; H3-7 (BioGRID) [PMID 33961781]; H3C1 (IntAct/DIP/BioGRID) [PMID 18927235]; H3C10 (IntAct/DIP/BioGRID) [PMID 18927235]; H3C11 (IntAct/DIP/BioGRID) [PMID 18927235]; H3C12 (IntAct/DIP/BioGRID) [PMID 18927235]; H3C13 (IntAct/DIP/BioGRID) [PMID 18927235]; H3C14 (IntAct/DIP/BioGRID) [PMID 18927235]; H3C15 (IntAct/DIP/BioGRID) [PMID 18927235]; H3C2 (IntAct/DIP/BioGRID) [PMID 18927235].
CBX6 interacts with H3C3 (IntAct/DIP/BioGRID) [PMID 18927235]; H3C4 (IntAct/DIP/BioGRID) [PMID 18927235]; H3C6 (IntAct/DIP/BioGRID) [PMID 18927235]; H3C7 (IntAct/DIP/BioGRID) [PMID 18927235]; H3C8 (IntAct/DIP/BioGRID) [PMID 18927235]; H4C1 (IntAct) [PMID 21282530]; H4C11 (IntAct) [PMID 21282530]; H4C12 (IntAct) [PMID 21282530]; H4C13 (IntAct) [PMID 21282530]; H4C14 (IntAct) [PMID 21282530]; H4C15 (IntAct) [PMID 21282530]; H4C16 (IntAct) [PMID 21282530]; H4C2 (IntAct) [PMID 21282530]; H4C3 (IntAct) [PMID 21282530]; H4C4 (IntAct) [PMID 21282530]; H4C5 (IntAct) [PMID 21282530]; H4C6 (IntAct) [PMID 21282530]; H4C8 (IntAct) [PMID 21282530]; H4C9 (IntAct) [PMID 21282530]; HEATR3 (BioGRID) [PMID 33961781]; HOXC9 (IntAct/BioGRID) [PMID 20211142]; HP1BP3 (BioGRID) [PMID 33961781]; IGF2BP1 (IntAct/BioGRID) [PMID 21282530]; IGF2BP2 (IntAct/BioGRID) [PMID 21282530, 33961781]; IGF2BP3 (IntAct/BioGRID) [PMID 21282530, 33961781].
CBX6 interacts with ILF2 (IntAct/BioGRID) [PMID 21282530]; ILF3 (IntAct) [PMID 21282530]; IQCH (BioGRID) [PMID 26186194]; IQGAP3 (BioGRID) [PMID 33961781]; KDM2B (BioGRID) [PMID 24981860, 33961781]; KHDRBS1 (IntAct/BioGRID) [PMID 21282530]; KIAA0232 (BioGRID) [PMID 33961781]; KIF20B (IntAct) [PMID 21282530]; KLF11 (IntAct) [PMID 32814053]; KLHL3 (BioGRID) [PMID 33961781]; KNL1 (IntAct) [PMID 21282530]; KRI1 (IntAct/BioGRID) [PMID 21282530, 33961781]; KRR1 (BioGRID) [PMID 33961781]; LARP1 (BioGRID) [PMID 33961781]; LARP1B (BioGRID) [PMID 33961781]; LARP7 (BioGRID) [PMID 33961781]; LAS1L (IntAct/BioGRID) [PMID 21282530, 33961781]; LTV1 (IntAct) [PMID 21282530]; LYN (BioGRID) [PMID 23503679]; MAP7D1 (BioGRID) [PMID 33961781]; MOV10 (IntAct/DIP/BioGRID) [PMID 20543829, 21282530, 33961781]; MRPL15 (BioGRID) [PMID 33961781]; MRPL27 (BioGRID) [PMID 33961781]; MRPL52 (BioGRID) [PMID 33961781]; MRPS10 (BioGRID) [PMID 33961781].
CBX6 interacts with MRPS14 (BioGRID) [PMID 33961781]; MRPS15 (BioGRID) [PMID 33961781]; MRPS18B (BioGRID) [PMID 33961781]; MRPS24 (BioGRID) [PMID 33961781]; MRPS25 (BioGRID) [PMID 33961781]; MRPS26 (BioGRID) [PMID 33961781]; MRPS33 (BioGRID) [PMID 33961781]; MRPS35 (BioGRID) [PMID 33961781]; MRPS5 (BioGRID) [PMID 33961781]; MRPS7 (BioGRID) [PMID 33961781]; MRPS9 (BioGRID) [PMID 33961781]; MTERF3 (BioGRID) [PMID 33961781]; NAT10 (BioGRID) [PMID 33961781]; NCL (IntAct/BioGRID) [PMID 21282530]; NCOR2 (IntAct/BioGRID) [PMID 21282530]; NEPRO (BioGRID) [PMID 33961781]; NGRN (BioGRID) [PMID 33961781]; NKRF (BioGRID) [PMID 33961781]; NMNAT1 (BioGRID) [PMID 33961781]; NOA1 (IntAct) [PMID 21282530]; NOP14 (BioGRID) [PMID 33961781]; NOTCH2 (BioGRID) [PMID 33961781]; NUFIP1 (BioGRID) [PMID 33961781]; NUFIP2 (IntAct/BioGRID) [PMID 27705803]; NUMA1 (IntAct/BioGRID) [PMID 21282530].
CBX6 interacts with PABPC1 (IntAct/BioGRID) [PMID 21282530, 24981860]; PAIP1 (BioGRID) [PMID 21282530]; PATZ1 (BioGRID) [PMID 33961781]; PCDH20 (IntAct/BioGRID) [PMID 28514442, 33961781]; PCDHA3 (BioGRID) [PMID 33961781]; PCDHB11 (IntAct/BioGRID) [PMID 28514442, 33961781]; PCDHB16 (IntAct/BioGRID) [PMID 28514442, 33961781]; PCDHB3 (BioGRID) [PMID 33961781]; PCDHGA4 (BioGRID) [PMID 33961781]; PCDHGA5 (IntAct/BioGRID) [PMID 28514442, 33961781]; PCDHGA6 (BioGRID) [PMID 33961781]; PCDHGA9 (BioGRID) [PMID 33961781]; PCDHGB2 (BioGRID) [PMID 33961781]; PCDHGB4 (IntAct/BioGRID) [PMID 28514442, 33961781]; PCDHGB5 (BioGRID) [PMID 33961781]; PCDHGC4 (BioGRID) [PMID 33961781]; PCGF1 (IntAct/BioGRID) [PMID 21282530, 24981860, 33961781]; PCGF2 (IntAct/BioGRID) [PMID 21282530, 24981860, 27705803, 28514442, 33961781]; PCGF3 (IntAct/BioGRID) [PMID 21282530, 24981860]; PCGF5 (IntAct/BioGRID) [PMID 21282530, 24981860]; PCGF6 (IntAct/BioGRID) [PMID 21282530]; PELP1 (BioGRID) [PMID 33961781]; PHC1 (IntAct/BioGRID) [PMID 22325352, 24981860, 27705803, 28514442, 33961781]; PHC2 (IntAct/BioGRID) [PMID 21282530, 22325352, 24981860, 27705803, 33961781]; PHC3 (IntAct/BioGRID) [PMID 22325352, 24981860, 27705803, 33961781].
CBX6 interacts with POP4 (BioGRID) [PMID 33961781]; PPAN (BioGRID) [PMID 33961781]; PPP1R13L (BioGRID) [PMID 33961781]; PPP1R3A (IntAct) [PMID 21282530]; PRKRA (BioGRID) [PMID 33961781]; PTCD1 (BioGRID) [PMID 33961781]; PUM2 (BioGRID) [PMID 33961781]; PUM3 (BioGRID) [PMID 33961781]; RAB34 (IntAct/BioGRID) [PMID 30021884]; RAD17 (IntAct/BioGRID) [PMID 21282530]; RALY (BioGRID) [PMID 33961781]; RBM28 (BioGRID) [PMID 33961781]; RBM34 (BioGRID) [PMID 33961781]; RBM4B (BioGRID) [PMID 26186194]; RCC1L (BioGRID) [PMID 33961781]; RIGI (BioGRID) [PMID 32513696]; RING1 (IntAct/BioGRID) [PMID 21282530, 22325352, 24981860, 27705803, 33961781]; RIOX2 (BioGRID) [PMID 33961781]; RNF2 (IntAct/DIP/BioGRID) [PMID 18927235, 21282530, 22325352, 24457600, 24981860, 27705803 and 1 more]; RNF213 (BioGRID) [PMID 21282530]; RPF1 (BioGRID) [PMID 33961781]; RPF2 (BioGRID) [PMID 33961781]; RPL10 (IntAct/BioGRID) [PMID 27705803]; RPL17 (BioGRID) [PMID 33961781]; RPL26L1 (BioGRID) [PMID 33961781].
CBX6 interacts with RPL3 (BioGRID) [PMID 33961781]; RPL36 (IntAct/BioGRID) [PMID 24981860]; RPL36AL (BioGRID) [PMID 33961781]; RPL37A (BioGRID) [PMID 33961781]; RPL5 (BioGRID) [PMID 33961781]; RPL7A (IntAct/BioGRID) [PMID 24981860]; RPL8 (BioGRID) [PMID 33961781]; RPLP0 (BioGRID) [PMID 33961781]; RPP25L (BioGRID) [PMID 33961781]; RPP30 (BioGRID) [PMID 33961781]; RPP38 (BioGRID) [PMID 33961781]; RPP40 (BioGRID) [PMID 33961781]; RPS10 (BioGRID) [PMID 33961781]; RPS15 (BioGRID) [PMID 33961781]; RPS19 (BioGRID) [PMID 33961781]; RPS2 (BioGRID) [PMID 33961781]; RPS3 (IntAct/BioGRID) [PMID 27705803, 33961781]; RPS3A (BioGRID) [PMID 33961781]; RPS8 (BioGRID) [PMID 33961781]; RRP12 (BioGRID) [PMID 33961781]; RRP1B (BioGRID) [PMID 33961781]; RRP8 (BioGRID) [PMID 33961781]; RRS1 (BioGRID) [PMID 33961781]; RSBN1 (BioGRID) [PMID 33961781]; RTL9 (IntAct/BioGRID) [PMID 21282530].
CBX6 interacts with RYBP (BioGRID) [PMID 24981860]; SCMH1 (IntAct/BioGRID) [PMID 24981860, 33961781]; SCML1 (IntAct/BioGRID) [PMID 24981860, 27705803]; SCML2 (IntAct) [PMID 21282530]; SENP3 (BioGRID) [PMID 33961781]; SENP5 (BioGRID) [PMID 33961781]; SET (BioGRID) [PMID 33961781]; SFTPC (IntAct/BioGRID) [PMID 28514442, 33961781]; SPATS2L (BioGRID) [PMID 33961781]; SPTY2D1 (BioGRID) [PMID 33961781]; SRBD1 (BioGRID) [PMID 33961781]; SRPK2 (BioGRID) [PMID 33961781]; SRSF5 (BioGRID) [PMID 33961781]; SSB (IntAct/BioGRID) [PMID 21282530]; STAU1 (BioGRID) [PMID 33961781]; STAU2 (BioGRID) [PMID 33961781]; STRBP (BioGRID) [PMID 33961781]; SUGP2 (BioGRID) [PMID 33961781]; SURF6 (BioGRID) [PMID 33961781]; TCF7L2 (BioGRID) [PMID 33961781]; TENT4B (BioGRID) [PMID 33961781]; TEX10 (BioGRID) [PMID 33961781]; TFB1M (BioGRID) [PMID 33961781]; TIMM50 (IntAct/BioGRID) [PMID 27705803]; TMEM74 (BioGRID) [PMID 33961781].
CBX6 interacts with TNFRSF1B (BioGRID) [PMID 33961781]; TOPAZ1 (IntAct/BioGRID) [PMID 21282530]; TRHR (BioGRID) [PMID 33961781]; TRIM27 (BioGRID) [PMID 33961781]; TRIM71 (BioGRID) [PMID 33961781]; TRMT1L (BioGRID) [PMID 33961781]; TRUB2 (BioGRID) [PMID 33961781]; TSG101 (IntAct) [PMID 37219487]; TUBA1C (IntAct/BioGRID) [PMID 27705803]; TUT7 (BioGRID) [PMID 33961781]; TWNK (BioGRID) [PMID 33961781]; UBE2O (IntAct) [PMID 21282530]; ULK2 (IntAct/BioGRID) [PMID 21282530]; UPF1 (BioGRID) [PMID 33961781]; USP11 (IntAct) [PMID 20601937]; USP26 (BioGRID) [PMID 28839133]; USP7 (IntAct) [PMID 20601937]; UTP23 (BioGRID) [PMID 33961781]; VIRMA (BioGRID) [PMID 29507755]; WDR3 (BioGRID) [PMID 33961781]; WDR6 (BioGRID) [PMID 33961781]; YAF2 (BioGRID) [PMID 24981860]; YBX1 (IntAct/BioGRID) [PMID 21282530, 33961781]; YBX3 (BioGRID) [PMID 33961781]; YTHDC2 (BioGRID) [PMID 33961781].
CBX6 interacts with ZBTB11 (BioGRID) [PMID 33961781]; ZBTB24 (BioGRID) [PMID 33961781]; ZC3HAV1 (BioGRID) [PMID 33961781]; ZCCHC3 (BioGRID) [PMID 33961781]; ZCRB1 (BioGRID) [PMID 33961781]; ZFP30 (BioGRID) [PMID 33961781]; ZKSCAN7 (BioGRID) [PMID 21282530]; ZKSCAN8 (BioGRID) [PMID 33961781]; ZMYM4 (IntAct/BioGRID) [PMID 21282530]; ZNF107 (BioGRID) [PMID 33961781]; ZNF121 (BioGRID) [PMID 33961781]; ZNF131 (BioGRID) [PMID 26841866]; ZNF184 (BioGRID) [PMID 33961781]; ZNF214 (IntAct/BioGRID) [PMID 28514442, 33961781]; ZNF22 (BioGRID) [PMID 33961781]; ZNF286A (BioGRID) [PMID 33961781]; ZNF316 (BioGRID) [PMID 33961781]; ZNF33A (IntAct/BioGRID) [PMID 21282530]; ZNF33B (IntAct) [PMID 21282530]; ZNF346 (BioGRID) [PMID 33961781]; ZNF624 (BioGRID) [PMID 33961781]; ZNF629 (BioGRID) [PMID 33961781]; ZNF644 (BioGRID) [PMID 33961781]; ZNF668 (BioGRID) [PMID 33961781]; ZNF7 (BioGRID) [PMID 33961781].
CBX6 interacts with ZNF70 (BioGRID) [PMID 33961781]; ZNF771 (BioGRID) [PMID 33961781]; ZNF92 (BioGRID) [PMID 33961781].
CBX6 is in a complex with BMI1 (IntAct) [PMID 14681455, 26711500, 28087428, 29089522, 33202645, 34009336 and 1 more]; PCGF2 (IntAct) [PMID 14681455, 22325352, 26711500, 28087428, 29089522, 33202645 and 2 more]; PHC1 (IntAct) [PMID 14681455, 26711500, 28087428, 29089522, 33202645, 34009336 and 1 more]; PHC2 (IntAct) [PMID 14681455, 26711500, 28087428, 29089522, 33202645, 34009336 and 1 more]; PHC3 (IntAct) [PMID 14681455, 22325352, 26711500, 28087428, 29089522, 33202645 and 2 more]; RING1 (IntAct) [PMID 14681455, 22325352, 26711500, 28087428, 29089522, 33202645 and 2 more]; RNF2 (IntAct) [PMID 14681455, 22325352, 26711500, 28087428, 29089522, 33202645 and 2 more].